RNA accumulation: increased rate
Saccharomyces cerevisiae S288C, Saccharomyces Genome Database phenotype annotations

Abundance of a specified RNA or class of RNAs.

Genes whose perturbation gives this phenotype (1):
- SET3 (histone-binding protein SET3): null, homozygous diploid, cells incubated in sporulation medium, IME2 mRNA levels are also increased PMID:15643056
